Organism: Gallus gallus
Source: Gene Ontology annotations
Aspect: biological process
Evidence codes: IEA electronic annotation

Genes annotated directly (1):
- CNR2 (cannabinoid receptor 2): involved in, IEA

GO term: trans-synaptic signaling by endocannabinoid, modulating synaptic transmission
Cell-cell signaling between presynapse and postsynapse, via the release and reception of endocannabinoid ligands, that modulates the synaptic transmission properties of the synapse.
Identifier: GO:0099553
Parent terms: is a trans-synaptic signaling by endocannabinoid; is a trans-synaptic signaling by lipid, modulating synaptic transmission
